Organism: Drosophila melanogaster
Source: Gene Ontology annotations
Aspect: biological process
Evidence codes: IBA biological aspect of ancestor; IDA direct assay; IMP mutant phenotype

Genes annotated directly (5):
- Rab11 (Rab11): involved in, IDA PMID:26839362
- Rab8 (Rab8): involved in, IMP PMID:26839362
- Sec5 (Secretory 5): involved in, IDA PMID:26839362
- X11L (X11L): involved in, IMP PMID:23658195
- X11Lbeta (X11Lbeta): involved in, IMP PMID:23658195

Genes annotated directly: involved in, IBA (5):
KrT95D, Nmt, TM9SF2, TM9SF3, TM9SF4

Further genes annotated to more specific terms (85):
- alphaCOP (Coat Protein (coatomer) alpha)
- Ank (Ankyrin)
- aPKC (atypical protein kinase C)
- Arf1 (ADP ribosylation factor 1)
- Arfrp1 (ADP-ribosylation factor related protein 1)
- Arl1 (ADP ribosylation factor-like 1)
- Arl5 (ADP-ribosylation factor-like 5)
- arm (armadillo)
- BBIP1 (BBSome interacting protein 1)
- Bsg (Basigin)
- Cdc42 (Cell division cycle 42)
- CG10920 (uncharacterized protein)
- CG10939 (uncharacterized protein)
- CG31495 (uncharacterized protein)
- CG32267 (uncharacterized protein)
- CG34200 (uncharacterized protein)
- CG5447 (uncharacterized protein)
- CG6454 (uncharacterized protein)
- CG6688 (uncharacterized protein)
- CG7083 (uncharacterized protein)
- CG7639 (uncharacterized protein)
- CG8004 (uncharacterized protein)
- CG8314 (uncharacterized protein)
- CG9356 (uncharacterized protein)
- CG9393 (uncharacterized protein)
- cin (cinnamon)
- Cog7 (Component of oligomeric golgi complex 7)
- comt (comatose)
- dlg1 (discs large 1)
- dop (drop out)
- Exo84 (Exocyst 84)
- Flo1 (Flotillin 1)
- Flo2 (Flotillin 2)
- Fur1 (Furin 1)
- GABPI (beta4GalNAcTB pilot)
- Grip (Glutamate receptor interacting protein)
- Hyccin (hyccin)
- ICA69 (Islet cell autoantigen 69 kDa)
- Mer (Merlin)
- mge (maggie)
- Mtch (Mitochondrial carrier homolog 1)
- Neto (Neuropilin and tolloid-like)
- Nlg1 (Neuroligin 1)
- Nrx-1 (Neurexin 1)
- Nsf2 (N-ethylmaleimide-sensitive factor 2)
- Nup154 (Nucleoporin 154kD)
- Nup54 (Nucleoporin 54kD)
- Nup93-1 (Nucleoporin 93kD-1)
- Past1 (Putative Achaete Scute Target 1)
- Pex16 (Peroxin 16)
- Pex19 (Peroxin 19)
- Pex3 (Peroxin 3)
- PICK1 (Protein interacting with C kinase 1)
- pod1 (pod1 coronin)
- Rab1 (Rab1)
- Rab35 (Rab35)
- Sar1 (Secretion-associated Ras-related 1)
- sau (sauron)
- scrib (scribble)
- sdt (stardust)
- Sec15 (Secretory 15)
- Sec23 (Secretory 23)
- Sec24CD (Secretory 24CD)
- Sec6 (Secretory 6)
- Sec71 (Secretory 71)
- shi (shibire)
- Smn (survival motor neuron)
- stmA (stambha A)
- Sys1 (Sys1 golgi trafficking protein)
- Syx16 (Syntaxin 16)
- Tim10
- Tim9a (Tim9a)
- Tom20
- Tom40
- Tom7
- Tom70
- Tsp3A (Tetraspanin 3A)
- Tsp86D (Tetraspanin 86D)
- Ttc7 (Tetratricopeptide repeat domain 7)
- Vamp7
- Vps26 (Vacuolar protein sorting 26)
- Vps35 (Vacuolar protein sorting 35)
- wls (wntless)
- Xport-A (exit protein of rhodopsin and TRP A)
- Xport-B (exit protein of rhodopsin and TRP B)

GO term: protein localization to membrane
A process in which a protein is transported to, or maintained in, a specific location in a membrane.
Identifier: GO:0072657
Synonyms: protein localisation in membrane; protein localization in membrane
Parent terms: is a intracellular protein localization; is a localization within membrane
Child terms with annotated genes: protein localization to nuclear inner membrane (3); receptor clustering (11); protein import into peroxisome membrane (3); protein localization to plasma membrane (50); neurotransmitter receptor transport to plasma membrane (2); protein localization to Golgi membrane (4); protein localization to ciliary membrane (1); protein localization to postsynaptic membrane (2); protein localization to cleavage furrow (2); alpha helical protein insertion into mitochondrial outer membrane (3); beta barrel protein insertion into mitochondrial outer membrane (12)
